Organism: Macaca mulatta
Source: Gene Ontology annotations
Aspect: biological process
Evidence codes: IEA electronic annotation

Genes annotated directly (1):
- BRAT1 (BRCA1 associated ATM activator 1): involved in, IEA

GO term: integrator complex assembly
The aggregation, arrangement and bonding together of a set of components to form the integrator complex.
Identifier: GO:0160234
Parent terms: is a protein-containing complex assembly
